Gene list: DIP2A
Species: Homo sapiens
Database: Harmonizome dataset Pathway Commons Protein-Protein Interactions
Description: DIP2 disco-interacting protein 2 homolog A (Drosophila). The protein encoded by this gene may be involved in axon patterning in the central nervous system. This gene is not highly expressed. Several transcript variants encoding different isoforms have been found for this gene. [provided by RefSeq, Mar 2009] (NCBI Entrez Gene Database, 23181)
Link: http://www.ncbi.nlm.nih.gov/gene/23181
Set type: interacting protein
Association: protein-protein associations from low-throughput or high-throughput protein-protein interaction data
Measurement: association by data aggregation

Genes (12):
- BMP2 (bone morphogenetic protein 2)
- CD14 (CD14 molecule)
- DAB2 (DAB adaptor protein 2)
- DLX2 (distal-less homeobox 2)
- FST (follistatin)
- FSTL1 (follistatin like 1)
- INHBA (inhibin subunit beta A)
- JMJD6 (jumonji domain containing 6, arginine demethylase and lysine hydroxylase)
- MRGBP (MRG domain binding protein)
- NRF1 (nuclear respiratory factor 1)
- TGFB1 (transforming growth factor beta 1)
- UBC (ubiquitin C)
